# initiator methionyl aminopeptidase activity

Organism: Dictyostelium discoideum
Source: Gene Ontology annotations
Aspect: molecular function
Evidence codes: IEA electronic annotation

Catalysis of the release of N-terminal initiator methionine from peptides.

Genes annotated directly (3):
- map1d (methionine aminopeptidase): enables, IEA
- metap1 (methionine aminopeptidase 1): enables, IEA
- metap2 (methionine aminopeptidase 2): enables, IEA

Identifier: GO:0004239
Parent terms: is a aminopeptidase activity
